Organism: Mus musculus
Source: miEAA, NPInter mature

microRNAs (9):
mmu-miR-10a-5p, mmu-miR-10b-5p, mmu-miR-1193-3p, mmu-miR-370-3p, mmu-miR-379-5p, mmu-miR-411-3p, mmu-miR-7a-5p, mmu-miR-7b-5p, mmu-miR-877-5p

microRNA set: NONMMUG011415
